Disease: congenital fibrosis of the extraocular muscles
Species: Mus musculus
Database: Alliance of Genome Resources disease annotations
Description: An ocular motility disease that is characterized by the inability to move the eyes in certain directions, droopy eyelids and eyes that are fixed in an abnormal position.
Identifier: DOID:0080143
Synonyms: CFEOM; congenital external ophthalmoplegia; congenital fibrosis of extraocular muscles; congenital fibrosis syndrome; congenital ophthalmoplegia; general fibrosis syndrome
Parent terms: is a physical disorder; is a ocular motility disease; is a ophthalmoplegia; is a Fibrosis
Child terms with annotated genes: congenital fibrosis of the extraocular muscles 1 (1); congenital fibrosis of the extraocular muscles 2 (1); congenital fibrosis of the extraocular muscles 3A (1); congenital fibrosis of the extraocular muscles 5 (1)
Evidence codes: IEA electronic annotation; TAS traceable author statement

Associated genes (10):
- Tubb4a (tubulin, beta 4A class IVA): implicated via orthology, IEA based on TUB2 (Sce)
- Tubb2b (tubulin, beta 2B class IIB): implicated via orthology, IEA based on TUB2 (Sce)
- Ackr3 (atypical chemokine receptor 3): implicated via orthology, IEA based on ACKR3 (Hsa)
- Tubb3 (tubulin, beta 3 class III): implicated, TAS (Tubb3<tm1.1Ece>) PMID:20074521 | implicated via orthology, IEA based on TUB2 (Sce)
- Tubb4b (tubulin, beta 4B class IVB): implicated via orthology, IEA based on TUB2 (Sce)
- Kif21a (kinesin family member 21A): implicated, TAS (Kif21a<tm1.1Ece>) PMID:24656932
- Tubb1 (tubulin, beta 1 class VI): implicated via orthology, IEA based on TUB2 (Sce)
- Tubb5 (tubulin, beta 5 class I): implicated via orthology, IEA based on TUB2 (Sce)
- Tubb2a (tubulin, beta 2A class IIA): implicated via orthology, IEA based on TUB2 (Sce)
- Tubb6 (tubulin, beta 6 class V): implicated via orthology, IEA based on TUB2 (Sce)

Further genes annotated to more specific terms (2):
Phox2a Col25a1
